Set: EW-24
Species: Homo sapiens
Database: Harmonizome dataset Sanger Dependency Map Cancer Cell Line Proteomics
Link: https://cellmodelpassports.sanger.ac.uk/passports/SIDM00195
Set type: cell line
Association: gene-cell line associations by differential expression of genes across cell lines
Measurement: protein expression by mass spectrometry

Higher abundance (99):
- A2M (alpha-2-macroglobulin)
- ABHD6 (abhydrolase domain containing 6, acylglycerol lipase)
- ACSL5 (acyl-CoA synthetase long chain family member 5)
- ANTXR1 (ANTXR cell adhesion molecule 1)
- ARHGAP30 (Rho GTPase activating protein 30)
- ARID2 (AT-rich interaction domain 2)
- ASCC3 (activating signal cointegrator 1 complex subunit 3)
- ATF7 (activating transcription factor 7)
- ATP6V0A2 (ATPase H+ transporting V0 subunit a2)
- BORCS6 (BLOC-1 related complex subunit 6)
- BROX (BRO1 domain and CAAX motif containing)
- CDC40 (cell division cycle 40)
- CDC73 (cell division cycle 73)
- CEBPB (CCAAT enhancer binding protein beta)
- CFAP20 (cilia and flagella associated protein 20)
- CFDP1 (chromatin remodeling protein CFDP1)
- CHD3 (chromodomain helicase DNA binding protein 3)
- CHMP1B (charged multivesicular body protein 1B)
- COASY (Coenzyme A synthase)
- CPVL (carboxypeptidase vitellogenic like)
- CRNKL1 (crooked neck pre-mRNA splicing factor 1)
- CSNK2A2 (casein kinase 2 alpha 2)
- CSNK2B (casein kinase 2 beta)
- CTR9 (CTR9 component of Paf1/RNA polymerase II complex)
- DDX39B (DExD-box helicase 39B)
- DDX6 (DEAD-box helicase 6)
- DHX9 (DExH-box helicase 9)
- DUS1L (dihydrouridine synthase 1 like)
- EFNB1 (ephrin B1)
- EPHA4 (EPH receptor A4)
- FADS1 (fatty acid desaturase 1)
- FCGRT (Fc gamma receptor and transporter)
- FLAD1 (flavin adenine dinucleotide synthetase 1)
- FN1 (fibronectin 1)
- GLG1 (golgi glycoprotein 1)
- HMGN1 (high mobility group nucleosome binding domain 1)
- HNRNPU (heterogeneous nuclear ribonucleoprotein U)
- IPO5 (importin 5)
- IPO9 (importin 9)
- ITIH3 (inter-alpha-trypsin inhibitor heavy chain 3)
- ITM2A (integral membrane protein 2A)
- ITM2C (integral membrane protein 2C)
- JAK1 (Janus kinase 1)
- KDSR (3-ketodihydrosphingosine reductase)
- KHK (ketohexokinase)
- KIFC3 (kinesin family member C3)
- LLGL2 (LLGL scribble cell polarity complex component 2)
- MAOA (monoamine oxidase A)
- MTA2 (metastasis associated 1 family member 2)
- MTERF4 (mitochondrial transcription termination factor 4)
- MYO15A (myosin XVA)
- MYO5A (myosin VA)
- NAAA (N-acylethanolamine acid amidase)
- NCOA5 (nuclear receptor coactivator 5)
- NECAB2 (N-terminal EF-hand calcium binding protein 2)
- NME4 (NME/NM23 nucleoside diphosphate kinase 4)
- NOSIP (nitric oxide synthase interacting protein)
- NT5C3B (5'-nucleotidase, cytosolic IIIB)
- NUCKS1 (nuclear casein kinase and cyclin dependent kinase substrate 1)
- NUDT1 (nudix hydrolase 1)
- PALS2 (protein associated with LIN7 2, MAGUK p55 family member)
- PBRM1 (polybromo 1)
- PDS5B (PDS5 cohesin associated factor B)
- PPP1CC (protein phosphatase 1 catalytic subunit gamma)
- PPP2R2A (protein phosphatase 2 regulatory subunit Balpha)
- PPTC7 (protein phosphatase targeting COQ7)
- PRKCB (protein kinase C beta)
- PRKDC (protein kinase, DNA-activated, catalytic subunit)
- PRR3 (proline rich 3)
- PTPRS (protein tyrosine phosphatase receptor type S)
- PYGL (glycogen phosphorylase L)
- PZP (PZP alpha-2-macroglobulin like)
- RBM15B (RNA binding motif protein 15B)
- RBMX (RNA binding motif protein X-linked)
- RDX (radixin)
- REEP4 (receptor accessory protein 4)
- RNASE2 (ribonuclease A family member 2)
- RNF2 (ring finger protein 2)
- RPRD1A (regulation of nuclear pre-mRNA domain containing 1A)
- SARDH (sarcosine dehydrogenase)
- SF3B3 (splicing factor 3b subunit 3)
- SKIC8 (SKI8 subunit of superkiller complex)
- SNRPD1 (small nuclear ribonucleoprotein D1 polypeptide)
- SNX18 (sorting nexin 18)
- SPIN1 (spindlin 1)
- SRSF3 (serine and arginine rich splicing factor 3)
- TBCC (tubulin folding cofactor C)
- TGM3 (transglutaminase 3)
- TMPO (thymopoietin)
- TOP3A (DNA topoisomerase III alpha)
- TSPAN13 (tetraspanin 13)
- TSPAN3 (tetraspanin 3)
- UAP1 (UDP-N-acetylglucosamine pyrophosphorylase 1)
- UBFD1 (ubiquitin family domain containing 1)
- WDR82 (WD repeat domain 82)
- XYLT1 (xylosyltransferase 1)
- ZC3H13 (zinc finger CCCH-type containing 13)
- ZFYVE19 (zinc finger FYVE-type containing 19)
- ZMAT2 (zinc finger matrin-type 2)

Lower abundance (96):
ACSL1, ADGRE5, ALK, ANKRD30B, ANKRD54, AP1AR, AP1G2, ARSB, ATAT1, ATP1B1, ATP4A, BAG1, BET1L, CAPG, CCNA2, CD2AP, CD46, COL4A2, CRELD1, CRYM, DCAF16, DGKZ, DNAJB12, DNAJC21, DNLZ,
EHBP1L1, EPHA2, EVC2, FAH, FAM114A1, FAM184B, FARS2, FGFR1OP2, FHL1, FNDC3B, GBF1, GLDC, GNAI1, GNG12, GPC6, GRP, GRPEL2, H2AC3P, HEATR5B, HMBOX1, ID1, ITPK1, KDM4E, KEAP1, KIAA0319L,
KIAA0930, LAMB2, LRCH1, METTL2B, MOCS2, MTHFD1L, MTIF3, MUC16, NKAP, NKIRAS2, NR3C1, OAT, OSMR, P4HTM, PCYT1B, PDRG1, PEX14, PRKCA, PRRC1, PTPRC, PTPRG, RAB6A, RASA1, RETSAT, RFTN1,
S100A11, SDF2L1, SHB, SLC25A19, SLC29A2, SLC7A1, SNAPC4, SNTB1, SPECC1L, SPRY4, STARD7, SUCLG2, TAP2, TK2, TMF1, TOMM6, TUB, UBE2G1, VAMP3, VN1R110P, ZDHHC5
